Set: ERAD pathway (GO:0036503)
Species: Caenorhabditis elegans
Database: WormEnrichr library GO Biological Process AutoRIF Predicted zscore
Set type: genes predicted for the term from their co-expression with genes already linked to it

Genes (200):
herd-1, T05H10.1, F25G6.9, ppm-1.A, mogs-1, rpn-1, vacl-14, Y56A3A.16, wago-1, hrpk-1, ego-1, acs-19, Y54G11A.1, gld-4, psme-4, smc-6, R06C7.2, rad-54.L, R06F6.8, ints-2, hsp-90, ani-2, drp-1, puf-11, ufd-3,
dagl-2, hpo-40, C09D4.4, T21B10.3, sqv-5, scav-2, mut-7, sec-31, hum-1, rme-2, mrp-7, clh-5, tars-1, dpf-5, D1044.6, gldi-2, dab-1, par-4, T23H2.3, mrp-4, mip-1, rtel-1, pup-2, bath-40, ZK688.5,
obr-4, hpo-27, cbd-1, gla-3, letm-1, tcc-1, zif-1, sart-3, cpg-1, skih-2, F26F2.7, K12D12.5, C13B4.1, kars-1, C17H12.2, ZK973.1, qns-1, vps-35, rpn-2, gld-3, acly-2, usip-1, F54E12.2, zim-3, rpn-5,
hrde-1, zyg-11, elli-1, deps-1, app-1, efr-3, acs-4, cpb-3, inpp-4B, mars-1, F45F2.10, ZK1236.1, slmp-1, xnd-1, rmh-1, ztf-20, cyld-1, oma-2, Y65A5A.2, duo-3, puf-8, nfx-1, dna-2, egg-3, mre-11,
ced-3, cpb-1, gly-10, C50E3.5, vha-7, clk-2, R119.1, puf-5, Y41D4B.4, K11H3.4, polq-1, vps-16, Y59A8B.21, prg-1, zwl-1, chc-1, glh-2, F55A12.5, egg-6, oops-1, daz-1, parp-1, crml-1, gmps-1, rml-1,
ntl-2.2, msh-6, H04D03.2, C27D9.1, npp-14, ttc-17, T09F3.2, mex-5, nos-1, nte-1, cul-3, C27F2.7, duo-1, natc-1, F44E7.4, acs-13, aka-1, mip-2, nmy-2, eif-2A, catp-6, T11G6.5, dock-11, ptc-1, T14B4.1,
gtbp-1, usp-4, ubxn-6, C01F1.6, B0511.12, cept-2, algn-8, puf-3, R07B7.2, rev-3, T23B12.6, R05D3.12, R10H10.7, imph-1, erfa-3, zyg-9, wrn-1, nefr-1, pold-1, dgk-4, lotr-1, Y57A10A.31, F26G1.1, npp-12, cogc-1,
tat-3, suco-1, vps-8, ima-2, T19B4.5, uba-1, sdha-2, gly-20, npp-9, glp-1, sep-1, pgap-1, ikke-1, rpt-1, cgh-1, wee-1.3, pipp-4P, slfl-5, gld-1, tbcd-1, C30G12.6, pod-1, vps-11, ptr-2, fask-1
